Organism: Homo sapiens
Source: DSigDB
Evidence: PubChem bioassay activity

Targets (5):
- ALOX12 (arachidonate 12-lipoxygenase, 12S type): Potency 12.5893 uM
- ALOX15 (arachidonate 15-lipoxygenase): Potency 12.5893 uM; Potency 25.1189 uM
- ESR1 (estrogen receptor 1): Potency 1.2745 uM
- GNAI1 (G protein subunit alpha i1)
- RGS12 (regulator of G protein signaling 12)

Compound: dipyrone
